Organism: Homo sapiens
Source: Harmonizome dataset COSMIC Cell Line Gene Mutation Profiles
Set type: cell line
Association: gene-cell line associations by mutation of gene in cell line
Measurement: gene mutation by data aggregation

Genes (478):
AARS1, ABCA2, ABCA7, ABCG2, ACOX1, ACTR1B, ADA, ADA2, ADAM18, ADAT2, ADGRB3, ADGRG4, ADORA3, AGAP2, AGBL1, AGO3, AHNAK2, AKNA, ALDH18A1, ALDH1L1, ALPK3, ANAPC13, ANKRD30A, AOAH, AP3B1,
ARHGDIG, ARHGEF12, ARHGEF16, ARL3, ARMC6, ASB10, ASB11, ASB2, ASTN2, ASZ1, ATAD2B, ATF4, ATG13, ATG4B, ATP13A2, ATP4A, ATP6AP1L, BBS5, BDP1, BICD1, BRD8, BTAF1, C6, CA2, CACNA2D4,
CAMKMT, CAP1, CAPN12, CAPN9, CASKIN1, CASKIN2, CBLC, CC2D1A, CCDC163, CCDC33, CCNYL1, CD34, CDC42EP3, CDCA7L, CDH15, CEMIP, CENPF, CEP295, CEP350, CEP63, CEP72, CFAP97, CFLAR, CFTR, CHD8,
CIB4, CIITA, CIMIP2A, CLCNKA, CLPTM1, CLRN2, CMTM5, CMYA5, CNGA3, CNPY3, CNTNAP5, COL11A1, COL11A2, COL27A1, COL4A2-AS2, COL6A3, CP, CPXM1, CSMD1, CSMD2, CSNK1G3, CSNK2A2, CSPG4, CSPG5, CTBP2,
CTNS, CTRL, CTSK, CTTNBP2, CUBN, CUL7, CUL9, CYP26A1, CYP27C1, DAW1, DCAF12L2, DCAF16, DDX51, DGKZ, DHRS13, DNAAF1, DNAH17, DNAH7, DNAH8, DNAJC3, DNHD1, DNMT3B, DOCK5, DPH7, DST,
DUOX1, EDN3, EGF, EIF3K, EIF4G1, EIF4G3, EIF5B, ENAM, ENGASE, ENOSF1, EP300, EP400, EPB41L4A, EPB41L4B, EPHB1, EPHB4, ERCC6, ERGIC1, ERICH6, ERMN, EXOC6, EXOSC3, F8, FABP6, FAM114A2,
FAM187A, FAM234A, FAN1, FANCF, FASLG, FBN2, FBXL6, FBXW4, FCGBP, FCGR1A, FMOD, FOCAD, FOLH1B, FOXRED1, FRMD8, FSIP1, FUBP1, FUZ, GALNT14, GATM, GBP4, GNG3, GPATCH1, GPX6, GUF1,
H1-2, H1-6, H2AC13, H2BC3, HAAO, HABP4, HAVCR1, HBQ1, HERPUD1, HLA-C, HLA-DMB, HLA-DRB5, HMCN1, HTR2C, HTT, IDH1, IFNA16, IGHV1OR21-1, IL2RB, IL4R, INHBE, INO80D, INSRR, INTU, IQGAP1,
ITFG1, ITGB4, ITSN1, KCNE4, KCNMA1, KCNQ4, KIAA1549, KIDINS220, KIF11, KIF21B, KIF25, KIF3C, KLHL30, KMT5C, KRT14, KRT33A, KRTAP10-6, KRTAP5-2, KSR2, LACRT, LAMA1, LAMA5, LARP4B, LCE1F, LEPR,
LGALS7, LIG4, LIN7B, LLGL2, LRCH1, LRIG1, LRIT3, LRP2, LRRC30, LRRC61, LRRFIP1, LRRK1, LRRTM4, LUZP2, LY9, MACF1, MAGEC1, MAP1B, MAP2K3, MAP3K14, MBD5, MCU, MDH2, MED12, MEIS3,
MEOX1, METTL22, METTL4, MIA3, MKI67, MOB1B, MON1B, MPND, MRPS16, MUC12, MUC17, MUC2, MUC21, MUC4, MUM1, MYH7, MYO18A, MYO18B, MYO7B, NABP1, NCOA5, NCR3, NDUFA13, NEB, NEBL,
NF1, NFXL1, NID1, NIPBL, NLRP12, NLRP4, NOP56, NOS1, NOS2, NPIPB15, NPRL3, NPSR1, NRG3, NSD1, NUB1, NUP160, NYNRIN, ODAD3, OGA, OR2M2, OR4C15, OR4E2, OR4M2, OR4Q3, OR5D13,
OR5D3, OR5M8, OR5T1, OR6C3, OR6C76, OR7G1, OR8K5, ORC3, OTUD7A, P2RX3, PACS1, PASK, PCDHGA6, PCMTD2, PCSK4, PDILT, PDZD8, PEX11A, PGAP6, PIK3C3, PKD1L3, PKHD1, PLCH2, PLEKHH1, PLEKHN1,
PLEKHS1, PNLDC1, POLQ, POTEI, PPP1R26, PPP6R2, PRB2, PRKCB, PROZ, PSG3, PTGR1, PTPRA, PTPRE, PTPRJ, PTPRM, QRFP, RAD52, RAD54L2, RASGRP4, RBMXL3, REXO1, RGS11, RHAG, RIN1, RIN2,
RMI1, RNF144B, RNF157, ROBO3, RPF1, RPH3A, RPL14, RPL9P7, RPS21, RPS6KC1, RRP12, RSPH4A, RYR2, SCAF4, SCAND3, SCGB1C1, SCN4B, SCN9A, SCRT2, SDK2, SEC11A, SEC24B, SEMA3D, SETDB2, SFRP2,
SFXN1, SH3BGR, SH3D19, SH3PXD2B, SH3TC1, SHROOM3, SI, SLC13A2, SLC23A1, SLC25A22, SLC25A23, SLC25A36, SLC34A2, SLC35H1, SLC5A11, SLIT2, SMPD4, SMTN, SON, SORCS3, SPATA18, SPHKAP, SPTA1, SREK1, SRPX2,
SRSF6, SSRP1, SSTR3, STAP1, SUPT5H, SURF6, SVEP1, SYNE1, SYT15, SYVN1, TAAR8, TAGLN, TBC1D26, TBCC, TBP, TCOF1, TCTN3, TECPR2, TGM5, THAP9, TIAM1, TLR3, TMCO1, TMED3, TMEM131,
TMEM79, TNKS2, TOGARAM1, TOM1, TOP2B, TP53, TPR, TRAF5, TRIM21, TRIM25, TRIM65, TRMT1L, TSGA13, TTBK2, TTC28, TTC3, TTC7A, TTN, TUBA3C, TUBD1, UBD, UCHL5, UNC13C, USH2A, USP29,
USP54, VPS13D, VPS39, VPS8, VRK3, VWA5B1, WDR87, WDR93, WFIKKN1, WNK2, ZC2HC1B, ZMIZ1, ZNF184, ZNF239, ZNF28, ZNF335, ZNF461, ZNF462, ZNF526, ZNF618, ZNF649, ZNF652, ZNF654, ZNF700, ZNF77,
ZNF812P, ZSCAN31, ZSWIM2

Gene list: HOS
